UDP-galactose:glucosylceramide beta-1,4-galactosyltransferase activity
Gallus gallus, Gene Ontology annotations

Catalysis of the reaction: a beta-D-glucosyl-(1<->1')-N-acylsphing-4-enine + UDP-alpha-D-galactose = a beta-D-Gal-(1->4)-beta-D-Glc-(1<->1)-Cer(d18:1(4E)) + H+ + UDP.

Identifier: GO:0008489
Synonyms: LacCer synthase activity; lactosylceramide synthase activity; UDP-galactose glucosylceramide beta-1,4-galactosyltransferase activity
Parent terms: is a UDP-galactosyltransferase activity
Aspect: molecular function
Evidence codes: IBA biological aspect of ancestor; IEA electronic annotation

Genes annotated directly (2):
- B4GALT5 (beta-1,4-galactosyltransferase 5): enables, IEA; IBA
- B4GALT6 (beta-1,4-galactosyltransferase 6): enables, IEA; IBA
